CENPI
Homo sapiens, miEAA, miRTarBase mature

microRNAs (22):
- hsa-miR-1200
- hsa-miR-1247-3p
- hsa-miR-1913
- hsa-miR-192-5p
- hsa-miR-1976
- hsa-miR-215-5p
- hsa-miR-3189-5p
- hsa-miR-324-3p
- hsa-miR-4279
- hsa-miR-4324
- hsa-miR-4722-3p
- hsa-miR-4758-3p
- hsa-miR-498-5p
- hsa-miR-544b
- hsa-miR-5699-5p
- hsa-miR-660-3p
- hsa-miR-6727-3p
- hsa-miR-6747-3p
- hsa-miR-6778-3p
- hsa-miR-6791-3p
- hsa-miR-6829-3p
- hsa-miR-6849-3p
